Prochlorococcus marinus str. MIT 9215: curated Gene Ontology annotations
Source: UniProt-GOA
Evidence codes: ISS sequence or structural similarity

protein homodimerization activity (molecular function, GO:0042803)
- hemF (Oxygen-dependent coproporphyrinogen-III oxidase): enables, ISS
